Organism: Homo sapiens
Source: Enrichr library Azimuth 2023
Set type: marker genes of a cell type
Resource: https://azimuth.hubmapconsortium.org/

Genes (9):
- ANLN (anillin, actin binding protein)
- BIRC5 (baculoviral IAP repeat containing 5)
- CDK1 (cyclin dependent kinase 1)
- KPNA2 (karyopherin subunit alpha 2)
- NUSAP1 (nucleolar and spindle associated protein 1)
- RHEB (Ras homolog, mTORC1 binding)
- TPX2 (TPX2 microtubule nucleation factor)
- TYMS (thymidylate synthetase)
- UBE2C (ubiquitin conjugating enzyme E2 C)

Set: Lung v1-L2-Proliferating Macrophage
